Disease: Scott syndrome
Species: Homo sapiens
Database: GenCC gene-disease validity submissions
Identifier: MONDO:0009885

Genes (1):
- ANO6 (anoctamin 6): moderate (autosomal recessive, Ambry Genetics); moderate (autosomal recessive, ClinGen) PMID:11895776 PMID:21107324; strong (autosomal recessive, Labcorp Genetics (formerly Invitae)) PMID:21107324 PMID:21511967; supportive (autosomal recessive, Orphanet) PMID:21107324 PMID:21511967; 1 more
